GO term: positive regulation of exosomal secretion
Species: Canis lupus familiaris
Database: Gene Ontology annotations
Description: Any process that activates or increases the frequency, rate or extent of exosomal secretion.
Identifier: GO:1903543
Synonyms: positive regulation of exosomal secretory pathway; positive regulation of extracellular vesicular exosome secretion; positive regulation of secretion of exosome; up regulation of exosomal secretion; up regulation of exosomal secretory pathway; up regulation of extracellular vesicular exosome secretion
Parent terms: is a positive regulation of cellular component biogenesis; is a positive regulation of exocytosis; is a regulation of exosomal secretion
Regulates: positively regulates exosomal secretion
Aspect: biological process
Evidence codes: IEA electronic annotation

Genes annotated directly: involved in, IEA (8):
ATP13A2, CHMP2A, HGS, SDC1, SDC4, STAM, TSG101, VPS4A
